CHLOROPROCAINE
Homo sapiens, DGIdb

Targets (13):
- SCN5A (sodium voltage-gated channel alpha subunit 5): blocker; ChEMBL
- SCN2A (sodium voltage-gated channel alpha subunit 2): blocker; ChEMBL
- SCN7A (sodium voltage-gated channel alpha subunit 7): blocker; ChEMBL
- SCN4A (sodium voltage-gated channel alpha subunit 4): blocker; ChEMBL
- ATP1A1 (ATPase Na+/K+ transporting subunit alpha 1): TTD
- SCN8A (sodium voltage-gated channel alpha subunit 8): blocker; ChEMBL
- SCN11A (sodium voltage-gated channel alpha subunit 11): blocker; ChEMBL
- CYB5R3 (cytochrome b5 reductase 3): PharmGKB
- SCN1A (sodium voltage-gated channel alpha subunit 1): blocker; ChEMBL
- SCN3A (sodium voltage-gated channel alpha subunit 3): blocker; ChEMBL
- SCN9A (sodium voltage-gated channel alpha subunit 9): blocker; ChEMBL
- SCN10A (sodium voltage-gated channel alpha subunit 10): blocker; ChEMBL, TEND, TdgClinicalTrial
- G6PD (glucose-6-phosphate dehydrogenase): FDA, PharmGKB
